Organism: Homo sapiens
Source: Orphanet rare diseases and associated genes

Associated genes (10):
- MT-ND5 (mitochondrially encoded NADH dehydrogenase 5): disease-causing germline mutation(s)
- MT-RNR1 (mitochondrially encoded 12S RNA): candidate gene tested, (not yet assessed)
- MT-TF (mitochondrially encoded tRNA phenylalanine): disease-causing germline mutation(s), PMID:15184630
- MT-TH (mitochondrially encoded tRNA histidine): disease-causing germline mutation(s), PMID:14967777
- MT-TK (mitochondrially encoded tRNA lysine): disease-causing germline mutation(s), PMID:20301693
- MT-TL1 (mitochondrially encoded tRNA leucine 1 (UUA/G)): disease-causing germline mutation(s), PMID:8254046
- MT-TP (mitochondrially encoded tRNA proline): disease-causing germline mutation(s), PMID:19273760 PMID:27816331
- MT-TQ (mitochondrially encoded tRNA glutamine): candidate gene tested, (not yet assessed) PMID:23179085
- MT-TS1 (mitochondrially encoded tRNA serine 1 (UCN)): disease-causing germline mutation(s), PMID:7669057
- MT-TS2 (mitochondrially encoded tRNA serine 2 (AGU/C)): candidate gene tested, (not yet assessed) PMID:16950817

Disease: MERRF
A rare mitochondrial oxidative phosphorylation disorder characterized by myoclonic seizures, ataxia, generalized epilepsy, muscle weakness and ragged red fibers in the muscle biopsy.
Identifier: ORPHA:551
Parent terms: is a Mitochondrial disease with hypertrophic cardiomyopathy; is a Mitochondrial disease with dilated cardiomyopathy; is a Mitochondrial oxidative phosphorylation disorder due to a point mutation of mitochondrial DNA; is a Neurometabolic disease; is a Mitochondrial disease with peripheral neuropathy; is a Mitochondrial myopathy; is a Progressive myoclonic epilepsy; is a Mitochondrial disease with epilepsy; is a Syndromic hereditary optic neuropathy
